Disease: nasopharyngitis
Species: Homo sapiens
Database: Rat Genome Database disease ontology annotations
Description: A nasopharyngeal disease which involves inflammation of the nasal passages and upper part of the pharynx.
Identifier: DOID:10460
Synonyms: chronic nasopharyngitis; nasopharyngitides
Parent terms: is a pharyngitis; is a nasopharyngeal disease
Evidence codes: IEP expression pattern

Genes annotated directly (1):
- PTCH1 (patched 1): IEP PMID:23001130
